Organism: Homo sapiens
Source: RegNetwork

Targets (2):
CXCL1, CXCL8

Regulator: MAPK14 (mitogen-activated protein kinase 14)
